Organism: Macaca mulatta
Source: Gene Ontology annotations
Aspect: biological process
Evidence codes: IEA electronic annotation

Genes annotated directly (1):
- TBX20 (T-box transcription factor 20): involved in, IEA

GO term: embryonic heart tube elongation
The developmental growth that results in the increase in length of the embryonic heart tube. The embryonic heart tube is an epithelial tube that will give rise to the mature heart.
Identifier: GO:0036306
Parent terms: is a animal gross anatomical part developmental process; part of embryonic heart tube development
